Organism: Mus musculus
Source: Gene Ontology annotations
Aspect: biological process
Further genes annotated only to more specific terms: 836
Evidence codes: IBA biological aspect of ancestor; IDA direct assay; IEA electronic annotation; IMP mutant phenotype; ISO sequence orthology; ISS sequence or structural similarity

Genes annotated directly (32):
- Pum2 (pumilio RNA-binding family member 2): acts upstream of or within, IMP PMID:25100735; ISO PMID:25100735 | acts upstream of positive effect, ISS; ISO | involved in, IEA
- Tex19.1 (testis expressed gene 19.1): acts upstream of or within, IMP PMID:23364048
- Mir153 (microRNA 153): acts upstream of or within, IDA PMID:20106983
- Zc3h7a (zinc finger CCCH type containing 7 A): acts upstream of positive effect, ISO | involved in, IEA
- Pum1 (pumilio RNA-binding family member 1): acts upstream of or within, IMP PMID:25100735; ISO PMID:25100735 | acts upstream of positive effect, ISO | involved in, IEA
- Mir1a-2 (microRNA 1a-2): acts upstream of or within, IDA PMID:19188439
- Cdc37 (cell division cycle 37): involved in, IDA PMID:21855797
- Mir7-2 (microRNA 7-2): acts upstream of or within, IDA PMID:20106983
- Gcnt2 (glucosaminyl (N-acetyl) transferase 2): involved in, IMP (has input Cdh1) PMID:21750175; ISO
- Ythdc1 (YTH domain containing 1): involved in, IMP PMID:29262316
- Cav1 (caveolin 1, caveolae protein): involved in, IMP (has input Gja1; occurs in heart left ventricle; occurs in cardiac muscle cell) PMID:25017399
- Mir1a-1 (microRNA 1a-1): acts upstream of or within, IDA PMID:19188439
- Nudt21 (nudix hydrolase 21): involved in, IMP PMID:29249356
- Zc3h10 (zinc finger CCCH type containing 10): acts upstream of positive effect, ISS; ISO
- Ace (angiotensin I converting enzyme): involved in, IMP (has input Gja1; occurs in heart left ventricle; occurs in cardiac muscle cell) PMID:25017399
- Mir139 (microRNA 139): acts upstream of or within, IDA PMID:19883627
- Per1 (period circadian clock 1): involved in, IMP PMID:15888647
- Sco1 (SCO1 cytochrome c oxidase assembly protein): acts upstream of or within, IDA (occurs in adipocyte; has input Pten) PMID:28973536
- Mettl16 (methyltransferase 16, N6-methyladenosine): involved in, IDA PMID:29262316; ISS; IBA; IEA; 1 more
- Nanos1 (nanos C2HC-type zinc finger 1): acts upstream of or within, IMP PMID:25100735; ISO PMID:25100735
- Rc3h2 (ring finger and CCCH-type zinc finger domains 2): acts upstream of or within, IDA PMID:23583643 | involved in, IEA
- Tdrd7 (tudor domain containing 7): involved in, ISS; IEA; ISO
- Fxr1 (FMR1 autosomal homolog 1): involved in, IDA PMID:15548538; IMP PMID:32893934; IEA
- Zc3h7b (zinc finger CCCH type containing 7B): acts upstream of positive effect, ISO | involved in, IEA
- Spout1 (SPOUT domain containing methyltransferase 1): acts upstream of positive effect, ISS; ISO
- Epb41l5 (erythrocyte membrane protein band 4.1 like 5): acts upstream of or within, IMP PMID:18794329
- Fbxo4 (F-box protein 4): acts upstream of or within, IMP PMID:21911473
- Trim71 (tripartite motif-containing 71): acts upstream of positive effect, ISO | involved in, IBA
- Larp4 (La ribonucleoprotein 4): involved in, ISO
- Npm1 (nucleophosmin 1): acts upstream of or within, IMP PMID:18625840
- Mir7-1 (microRNA 7-1): acts upstream of or within, IDA PMID:20106983
- Rc3h1 (RING CCCH (C3H) domains 1): acts upstream of or within, IDA PMID:23583643 | involved in, IMP PMID:20639877; IMP PMID:25026077; IEA

Genes annotated directly: involved in, IEA (5):
- Fxr2 (FMR1 autosomal homolog 2)
- Lin28a (lin-28 homolog A)
- Lin28b (lin-28 homolog B)
- Rida (reactive intermediate imine deaminase A homolog)
- Tent2 (terminal nucleotidyltransferase 2)

Genes annotated directly: involved in, IEA; ISO (4):
- Parp9 (poly (ADP-ribose) polymerase family, member 9)
- Matr3 (matrin 3)
- Larp1 (La ribonucleoprotein 1, translational regulator)
- Atg14 (autophagy related 14)

Genes annotated directly: involved in, IBA (6):
Rbms1, Pabpc4l, Pabpc1l, Rbms2, Rbms3, Pabpc1

GO term: post-transcriptional regulation of gene expression
Any process that modulates the frequency, rate or extent of gene expression after the production of an RNA transcript.
Identifier: GO:0010608
Synonyms: posttranscriptional regulation of gene expression
Parent terms: is a regulation of gene expression
Child terms with annotated genes: regulation of translation (388); mRNA localization resulting in post-transcriptional regulation of gene expression (3); post-transcriptional gene silencing (393); regulation of RNA stability (218)
